Organism: Xenopus tropicalis
Source: Gene Ontology annotations
Aspect: biological process
Evidence codes: IBA biological aspect of ancestor; IEA electronic annotation; ISS sequence or structural similarity

Genes annotated directly (3):
- anks4b (ankyrin repeat and sterile alpha motif domain containing 4B): involved in, IBA
- calml4 (calmodulin like 4): acts upstream of or within, ISS
- ush1c (USH1 protein network component harmonin): acts upstream of or within, IEA

GO term: brush border assembly
The aggregation, arrangement and bonding together of adjacent microvilli through the formation of Ca(2+)-dependent adhesion links between them, forming a brush border.
Identifier: GO:1904970
Synonyms: brush border formation
Parent terms: is a cellular component assembly
